CENPA (centromere protein A)
Homo sapiens, ChEA3 tissue library, heart

Content: genes co-expressed with the factor in samples of this tissue

Co-expressed genes (300):
GPR161, MORC4, ITGAL, NCALD, CREBRF, TERF1P2, MTND4P21, FLT3, SLC9A2, RHAG, FNBP1P1, VWA3B, CTSLP2, CEP57L1, TEX10, CASP6, SYT2, ZNF484, SCAI, MYO5A, PGBD5, POFUT2, SOCS6, SDCBP, PLBD1,
UTP6, AOC3, ZNF148, BNC2, ADGRL1, ANKRD33B, HBD, HUS1, PPM1F, PLEKHB2, SFXN2, EMP2, SUCLA2, ATXN3, TARDBP, FTO, NEDD4, LPAL2, HDDC3, SPN, H2BC26, MKRN1, VGLL4, ADD3, MTND1P10,
MEGF9, SPC25, SMIM7, IFT22, FOS, GNE, ZNF555, TRIM73, AC069368.3, RIMKLA, CYB561A3, SIGLEC21P, RP11-72M10.8, OR7D1P, RP11-15H7.2, RP11-28O3.1, OR14C36, OR11H6, RP11-294C11.8, AC009518.2, OPN1MW, KRTAP5-5, DUX4L19, DDX6P2, KRT76,
RP11-160H12.3, AC007551.2, ZNF33CP, AGGF1P3, RPSAP5, RPSAP69, TNRC18P3, PKMP5, SHC1P2, UGT1A10, GFRAL, PPP1R26P2, RP11-98P2.1, SLC25A38P1, CKAP2P1, PATE1, GAPDHP20, RP11-334E6.2, USP9YP3, UBASH3A, PDILT, KCNV2, TP53AIP1, RP11-331G2.6, ARHGAP42P4,
CHIAP2, KRT8P11, RP11-1016B18.1, HSP90AA2P, OTOG, FRMPD2B, CD70, SLC6A11, CPB2, RPL21P135, RP13-130D24.1, PSG6, RP11-270M14.1, UPP2, FAM9B, RAET1K, TSSK1A, SPATA31C1, AC083899.1, ETF1P2, SULT1C4, RAET1E, KRT18P59, TTPA, DISP1,
GNG3, C4orf36, PNPLA1, CACNA1B, SCML4, ANKRD36BP2, AC008686.1, FAM90A24, RP11-52B19.10, TEX101, CCL28, RP11-820K3.3, RPS11P6, STAR, EVPL, SPATA21, TDRD12, ZCWPW2, CLLU1, FUT3, RGS8, TULP2, SLC9A4, MAP3K15, KB-1980E6.2,
HMGB1P8, OTOA, FCGR3B, KLF2P4, RP11-402K9.1, LAX1, RP3-499B10.3, MUC20P1, AK7, ACER3, IL1R2, SDR42E1, SLC26A8, GSDMA, PCDHA9, CIROZ, GCM1, DEF6, CNBD2, MZB1, KCNC2, RIMKLBP2, ACTG1P9, RNASE10, CFAP74,
IKBKE, GALR1, SLC27A5, AP1S3, MS4A4E, SWSAP1, INPP5F, TGFA, MDS2, CFAP46, KLK10, TREM1, RP11-386I23.1, KCNAB3, ABCC2, ACBD7, SLC38A11, NEK2, RP11-212P7.1, POLN, KCNJ10, MPZL3, MPPED1, CATSPERG, DYNC2LI1,
ELAPOR1, MMP8, RNF212, AP003068.18, B3GALT1, VRK2, EEF1A1P4, ARSK, CAMK1G, PSTPIP1, MROH8, CD101, P2RX3, NOS2P3, ARHGAP8, SGO2, TSPAN19, MUC13, SLC7A14, IFT20, NIBAN3, TMEM191C, MAP1LC3C, PLEKHD1, TRPV4,
CASP8, ZNF419, ZFR2, FBXO24, RP11-526A4.1, AMDHD1, MTBP, CLCN2, ABC7-42404400C24.1, NFKBIB, NTRK3, RPS6KA5, CTD-3105H18.18, CACNA1A, ANKMY1, SEC14L6, RBM20, DCDC1, CXCL16, ADH4, RP11-345J4.3, MAGIX, GCNT3, TAOK2, MFSD2B,
FAM161A, KRT15, CTRL, GALK2, TENM1, ZNF114, PTPN11, ZNF556, DDX25, PRDM7, CDH15, LRTOMT, HLA-DQB1, BMP8B, RP11-586D19.1, CCDC125, RP11-451G4.2, SLC51A, LY75-CD302, C16orf95, ATP10B, APOBEC3G, FRMPD1, ZNF253, C16orf89,
CINP, IL7R, SLIRP, RAP1GAP, CSF3R, PRELID3A, SIGLEC14, C12orf76, NXN, TSSC2, GSG1, MGMT, PRKD3, HK3, TNFRSF9, TWIST1, TYW5, MLKL, ZNF765, SLC16A2, SGK3, ZNF585A, NEIL3, AVL9, GPN2
